GO term: MutSalpha complex binding
Species: Canis lupus familiaris
Database: Gene Ontology annotations
Description: Binding to a MutSalpha mismatch repair complex.
Identifier: GO:0032407
Parent terms: is a mismatch repair complex binding
Aspect: molecular function
Evidence codes: IEA electronic annotation

Genes annotated directly (1):
- MLH1 (mutL homolog 1): contributes to, IEA

Genes annotated directly: enables, IEA (4):
- ATR (ATR serine/threonine kinase)
- MCM9 (minichromosome maintenance 9 homologous recombination repair factor)
- MUTYH (mutY DNA glycosylase)
- TREX1 (three prime repair exonuclease 1)
